Bluetongue virus 1: curated Gene Ontology annotations
Source: UniProt-GOA
Evidence codes: EXP inferred from experiment

symbiont-mediated activation of host MAPK cascade (biological process, GO:0141071)
- ns3 (Non-structural protein P8): involved in, EXP PMID:31167915
